# epilepsy syndrome

Organism: Homo sapiens
Source: Harmonizome dataset DISEASES Text-mining Gene-Disease Association Evidence Scores
Set type: disease
Association: gene-disease associations from automated text-mining of biomedical literature
Measurement: association by text-mining

A brain disease that is characterized by the occurrance of at least two unprovoked seizures resulting from a persistent epileptogenic abnormality of the brain that is able to spontaneously generate paroxysmal activity and typically manifested by sudden brief episodes of altered or diminished consciousness, involuntary movements, or convulsions. (Human Disease Ontology, DOID_1826)

Genes (599):
SCN1A, EPM2A, NHLRC1, SCN1B, SCN8A, SCN3A, GABRG2, CSTB, KCNQ2, LGI1, EFHC1, KCNQ3, PRRT2, SCN2A, STXBP1, PCDH19, CLCN2, GABRA1, DEPDC5, LGI2, CHRNB2, LGI4, GABRD, SCN2B, PFKL,
PCDH10, ITGA2, ELP4, CHRNA4, CACNA1H, CAPN1, JRK, EPM2AIP1, PRKN, CACNG3, POMC, KCNV1, ME2, PRICKLE1, CLN8, STRADA, SV2A, DCX, SLC25A22, GABRA6, HCN1, ADAM22, BRD2, PAQR8, PVALB,
GABRA5, GABRB3, GAD2, PPP1R3C, KHDRBS3, CPSF4, TRMT44, SMUG1, ARX, SCN4A, SLC2A1, SRPX2, LGI3, EMX2, KCNT1, TBC1D24, SYN3, KCNA1, SYN2, ADGRV1, CNTNAP2, PDCL, POLG, CHRNA2, DMGDH,
CSNK1G1, GRIN2A, CACNA1A, GARS1, RELN, SLC25A3, SLC4A10, ST3GAL5, PPP1R3D, CEMIP2, CARNMT1, C9orf40, SCN9A, CLN6, ADGRG1, EMX1, CLN5, MFSD8, PAFAH1B1, TBC1D22A, PCDHA8, HCN2, SLC6A13, PWP2, PNPO,
KCNJ10, KCNAB1, ATP1A2, PIGQ, ROGDI, LRRC1, F2, SPTAN1, KCNMB3, GPHN, SET, CDKL5, PPME1, PRDM8, TMEM14A, ADAM23, AKAP6, GBP6, CACNG4, TAAR5, GABRG3, SCN4B, VRK2, NNAT, TRAPPC10,
FLNA, PNKD, NFU1, LRFN1, RBFOX1, MEOX2, TSC2, PTPRD, ALDH5A1, FBXO9, KCNJ3, POLI, GOSR2, ERG28, CHRFAM7A, OSTF1, SLC6A1, TRAM2, GRIK1, ARHGEF9, CACNA2D2, SCARB2, MTMR7, GABRB2, PTPN12,
CA4, SLC13A5, CTSS, ADAM28, GBE1, CACNB4, ATP13A4, KCNQ5, DRC5, CPA6, ALDH7A1, SEMA6C, GFAP, RBFOX3, GLRA3, CLN3, ABAT, CHRNA7, FOS, PYGB, GRIK5, SH3TC2, CACNB1, PYGL, BDNF,
PTPRB, MTMR9, CHD2, EPHA10, PYGM, SLC6A12, H1-4, CACNA1G, EFHC2, EIF2B5, STX7, MDGA2, NUDT4, CYP2C19, ABCB1, TPT1, ADAM11, TSPYL4, TRH, NFASC, HCG4P11, HLA-F, PTPN11, SLC12A6, ATP6V1B2,
CLASP2, VCL, DCP1A, SGCZ, ASPH, CAMP, FRMD6, GABBR1, CHRNA3, ANKRD54, TRAK1, CTNNA3, SLC4A3, CHRNA5, MAGI2, PGLYRP3, CTSB, PDCD6IP, BSN, PCDHGA10, CDH9, GRIA3, RORB, TWNK, TRIM71,
KCNQ4, KPNB1, OPRM1, STX8, PTPRZ1, CHRNB4, MEA1, PCDH7, SYT11, CLIP1, NUDT9, CELF4, KCNJ9, SUOX, GRM5, GRM4, SERPINI1, NME1-NME2, UBIAD1, TPH1, KCNJ6, NDUFB11, SLC1A2, CHURC1, PDLIM4,
SCN3B, MTOR, EFNA4, RCN1, GABRA3, WNT8B, PIGY, GABRA4, ACP1, EMP3, TAP1, TPP1, GRM1, SHBG, COL6A2, CTSF, FLII, NFYB, CCNI, NRXN1, WTAP, PFKM, GKN1, KCNA6, GAL,
PNKP, TSC1, DIAPH3, GLUL, TUBA1A, NME2, ZNF224, MGAM, KDELR1, GAA, TK2, CALB1, GRIK2, CHRNA6, ELOVL5, BLOC1S4, TP63, DNER, PARD3, GYG1, KCNC1, CST4, SIL1, GAD1, TLE4,
GLRA2, CHRNB3, SLC17A7, FKTN, CENPB, SLC7A4, LETM1, ERC1, GLRA1, KCNMB4, SLC32A1, FBXO44, AVIL, DTNA, NOVA2, SST, HRAS, DNAH8, DLX1, U2AF1, F10, SARS1, SYN1, NUDT3, EMP1,
FLVCR2, ITPA, MRO, NPS, CPLX2, GRM8, GRM7, SRPRA, DENND2B, FOXG1, GRIN1, IGBP1, GRM2, TOR1A, TMPRSS3, SEMA3C, NPY, STIP1, CNTN2, ME3, SLC1A6, FBXO17, GRIN2B, ADK, CBS,
YWHAG, NLGN1, MMP12, AGL, PPT1, DIO1, HTR1A, NID2, RHCE, MAP3K12, PTBP2, PLCB1, KCNA2, GLDC, KCNK9, RPS6KB2, SPTBN2, SLC1A1, C1QB, ERBB4, TRIM32, CUX1, TREM2, DVL2, DUSP3,
CYLD, MT2A, ST13, ATP1A3, STX1A, SRRM1, BPGM, ITPR3, PGAM2, SACS, ADAR, HIF3A, ITPR1, DPYSL2, PSAP, SHANK3, RYR3, FOXP2, DPT, EPHA5, MNX1, MECR, PLAUR, DNAJC5, EPHB2,
HBP1, MECP2, CASK, PERP, SLC1A3, MEF2C, NBPF8, CA2, PRDX6, GBA1, NCR3, INHA, BTD, ADAMTS3, GP1BA, WWOX, CKAP5, TBP, HSPA9, PRTN3, P4HTM, PGAM1, FSCN3, PIGA, HFE,
IKBKG, TYROBP, DDX21, RERE, IARS1, FSCN2, IVD, SPG7, ADAMTS4, APOD, CTSE, EFS, AP1M2, HSPA4, SDHA, MTSS1, RHD, NRG1, CDH13, TXNL1, CAV3, PTPN3, MYRF, BNIP3L, GALC,
FSCN1, CYP1A2, EXT1, ACHE, WNT10A, PCDH11Y, MAOB, HSPA5, ANKH, SYT1, PCDH11X, FGD1, LARS1, C1QBP, PLP1, HAS1, BNIP3, HTR2C, LY6E, AP2M1, ELL, SIX2, WARS1, ASRGL1, ADSL,
EFNA5, PTBP1, FAT1, RAD52, BCO1, CTSH, MNT, NSD2, OR10K2, MAPK14, PFN2, PTPN2, ATN1, PROS1, SLC26A3, SLC4A4, CRYGD, RACK1, TNFRSF11A, FANCL, SLC8A1, DAND5, F5, HBG2, NR1H4,
AIRE, AK6, BCS1L, KCNK6, AATF, NIPA1, GALR1, GALR2, F3, TFAP2B, LMNA, IMPDH2, COPS2, GRIK4, KCNQ1, TWIST2, PDYN, CRH, ADA, GJD2, ABCC2, SNCA, TRPM6, MCM3, LSR,
GHRL, SLC5A8, WASF3, CGA, CFP, SLC7A11, SLC50A1, CA14, TNNT1, CTXN2, ATP12A, ATP4A, SEPTIN2, CTSL, GAN, UBE2H, CREB1, PLG, TNC, KLK8, SLC45A2, GRIA4, HLA-C, AQP4, INTS11,
CHGA, LXN, LSS, BOC, SGK1, NIPBL, VAPA, MX1, FMR1, RGMA, APTX, CTSK, MRI1, ERG, NME1, LGALS3BP, MBP, NEFL, PIDD1, TH, SETD2, WDR20, IMPDH1, DHX9, S100B,
DCLK3, GRIA2, KCNJ13, FUS, ADAM12, CTSD, CSF2RA, SLC18A3, SETD1A, NGF, AMPH, HSF1, KCNJ11, CAV2, PKHD1, NMT1, CD79A, SHMT1, CP, PRRC2A, FOSB, F13A1, PLAU, HSPA8
